Organism: Homo sapiens
Source: miEAA, HMDD precursor

microRNAs (9):
hsa-mir-143, hsa-mir-187, hsa-mir-224, hsa-mir-498, hsa-mir-7-1, hsa-mir-7-2, hsa-mir-7-3, hsa-mir-767, hsa-mir-874

microRNA set: Allergic Rhinitis,Perennial
